Set: Biliary Tract Cancer
Species: Homo sapiens
Database: Harmonizome dataset DisGeNET Gene-Disease Associations
Description: A gastrointestinal system cancer that results_in malignant growth located_in the gallbladder or located_in the bile duct. (Human Disease Ontology, DOID_4607)
Link: https://www.disgenet.org/browser/0/1/0/C0750952
Set type: disease
Association: gene-disease associations curated from genetic association studies
Measurement: genetic association by data aggregation from genome-wide association and other genetic association studies

Genes (153):
ABCB4, ABCB6, ABCC1, ABCG2, ABCG8, ADAM17, AKT1, ALB, APEX1, APOBEC3B, AR, ARID1A, ATM, ATR, BAP1, BMI1, BRAF, BTC, CCDC6, CCK, CCKAR, CD24, CD274, CDA, CDH6,
CDK10, CDK2, CDKN1B, CDKN2A, CDKN2B, CDO1, CEACAM3, CEACAM5, CEACAM7, CETP, CLDN4, COPS5, CRTC1, CRTC2, CTLA4, CTNNB1, CXCL12, CYP17A1, CYP2C19, DCC, DCK, DDR1, DMBT1, EGFR, EIF6,
ELF3, EPCAM, ERBB2, ERBB3, ERCC1, ESR1, F9, FABP5, FANCD2, FGFR2, FLT1, GAB1, GABPA, GAST, GDF15, GFM1, GLI1, GSR, HES1, HNF1B, HNF4A, IDH1, IDH2, IHH, IKZF3,
IL2, IL6, INS, JAG1, KDR, KEAP1, KRAS, KRT18, LRPAP1, MAP2K1, MAP2K7, MARCKSL1, MBTPS1, MDK, MET, MGMT, MLH1, MMP7, MPC1, MSH2, MTAP, NEU1, NEURL1, NFE2L2, NGF,
NHERF1, NLRP1, NOG, NOTCH1, NOTCH2, NR1H4, OXA1L, P2RY2, PCNA, PIK3CA, PIK3CB, PIK3CD, PIK3CG, PITX2, PLOD2, PPARG, PPARGC1A, PPARGC1B, PPFIBP2, PRC1, PRKACB, PSG2, PTCH1, PTEN, PTGS2,
RASSF1, RET, RMC1, RRM1, RUNX3, SEPTIN2, SEPTIN6, SERPINA5, SFRP2, SKP2, SLC28A3, SMAD4, SMUG1, SOX9, SPHK1, STAT3, STK11, TAS2R38, TERT, TGFB1, TGFBR2, TP53, UGT1A1, VEGFA, WLS,
XK, XPR1, XRCC1
